Organism: Homo sapiens
Source: Harmonizome dataset Pathway Commons Protein-Protein Interactions
Set type: interacting protein
Association: protein-protein associations from low-throughput or high-throughput protein-protein interaction data
Measurement: association by data aggregation

Genes (1605):
SRI, PLCB3, PCTP, CIP2A, MAPK14, TIMM10, RHOG, SARNP, CCDC47, MAP2K2, ANKFY1, NAAA, SLC37A4, GADD45GIP1, IQGAP1, ATP5F1B, LGALS3, DTNBP1, SGPL1, RPL6, YKT6, CDC5L, RAB25, HLA-C, NHP2,
GOSR1, PDCD4, RPL24, TBC1D4, MYO1E, NUDC, ITGB1, SYNCRIP, XRCC6, SH3GLB1, UBE3C, NDUFS2, PHB2, SNX12, YIF1A, GTF3C3, ZMPSTE24, DDX1, COMT, AURKB, TNFAIP8, SMC2, NUP155, CLPP, EPRS1,
RPA2, MAP2K3, CLPTM1, ACP1, STX18, G3BP1, VAMP7, PPP2R5E, SNX8, RFT1, DNAJA1, TMEM9, PLEKHG3, UNC45A, ACSL1, CANX, UHRF1, USP39, MAP2K4, ACSL4, SMAP2, PLA2G4B, GTF3C1, MED27, SSB,
PRPF8, STARD7, TPI1, SEC61G, PACSIN2, EHD1, SFXN1, COG4, NOMO1, ZNFX1, TIMM13, FEN1, SACM1L, DNAJC7, TACO1, XPO5, NCBP1, DDB1, TAP2, HEATR1, BAZ1A, DAD1, PRPF4, RANGAP1, NDUFA9,
RIN1, ABI1, USP8, RPL19, MYL6, LAGE3, EGFR, TMX1, RPL12, GCDH, RRAS2, HMGB1, PLLP, ARFGEF2, COX6C, PFKP, NHERF1, FRMPD3, YWHAQ, SNX7, RAB20, GSK3B, VPS11, SYK, NSMCE3,
THOC2, PSMC1, SQOR, RBBP7, RAB21, CDC23, LIN7C, STOML2, MED16, BAG6, ATAD3B, LAMP1, EPS8, CHCHD6, HSP90AA1, NME1, ITGAV, STARD5, VPS26A, MAPKAPK3, LMAN2, CAPZB, DPM1, TXLNG, TBC1D15,
SIPA1, B3GNT1, ILKAP, NRBP1, PNKD, TIMMDC1, FLOT2, MOB1B, PHGDH, MYL4, RNF2, TNPO2, NIPSNAP1, MGME1, STX12, SMARCA2, POLR2B, CTTN, DDX18, NAPG, OXSR1, CSNK2B, ARF1, HNRNPA2B1, TTC19,
PSAP, KIF2A, KIDINS220, PPP2R1A, TMPO, POLR2A, PPP2R1B, CCNC, BZW2, AP3D1, PPID, STAT5A, EFTUD2, AIP, MYOF, PPM1A, LZTR1, H2AC1, ITGA4, PDS5A, PSMA6, ARHGEF26, GOLT1B, FAF2, COPA,
PICK1, DOCK1, CS, TPR, CYTH1, LSM12, SLC25A5, RAP1A, ARHGEF10L, CHEK1, SCAMP3, VIPAS39, CLASP2, RTRAF, SNTB2, RPS6KA5, CORO1B, SERPINH1, RRAS, SEC61A1, SH3GLB2, RHBDD2, SMC4, ARHGEF1, SLC1A5,
WDR6, RPS15, OSBPL10, CCDC50, ARCN1, FERMT2, RAB3GAP1, TOM1, ERBIN, KANK2, SMAD2, ALDH3A2, PRDX1, KPNB1, WASH2P, ELOB, TMOD3, NDUFA8, TPD52, TRIM24, SRP14, STEAP3, CHMP4B, UBC, ATP5MG,
VAV2, LMBR1, PSMG1, SRPK1, SUPT5H, COX5A, PSMB2, BCAP29, SNPH, RPL26, SELENBP1, SLC25A4, STOM, POLR2C, PSMB5, MCM6, MCM2, GBF1, CCDC85C, USE1, DNMBP, PSMG2, PKLR, TBC1D10B, DHRS7,
MVB12A, RAB14, SRP68, RPS3A, KNTC1, ADD3, COPB1, RABAC1, RINT1, SERBP1, SYNJ2BP, EIF5B, PRKCD, TK1, TST, USO1, GDI2, ARPC4, ARHGEF2, CHMP1A, RCN2, DIMT1, KIF5B, OSBPL3, SNX2,
TRIP13, EEF1A2, TM9SF1, LASP1, HSP90AB1, HSPH1, UCHL3, PHB1, CORO1C, COPG1, PRPF19, PTRH2, TLN2, IFIH1, ARL1, HIGD1A, EXPH5, PGAM5, RAB7A, SYNE2, ITGB4, MPST, MARCKSL1, CLIC5, ESYT1,
EPB41L2, LRCH4, SCAMP4, HSPE1, PAICS, SH2D3A, TOR1AIP1, TOMM70, UBE2S, IDH1, KRT8, TUBGCP2, SLC25A6, PSMD11, MAGED2, PTK2B, GLRX3, HSPA4, LGMN, PPP1CB, SEPTIN10, ATP6V1B2, TFRC, CISD2, BCCIP,
DNAJA4, TXN, VRK1, GM2A, TXLNA, ADAP1, MRPS28, NF1, FAU, TPM1, TNPO1, EIF3I, HSPA9, TTI1, SNRPE, YBX1, RANBP17, ANKRD11, KLHDC2, CD9, AKT1, AP3M1, COPE, LAMP2, VDAC1,
MLLT11, RAC2, ACSF2, TLN1, TP53, MTDH, VPS4B, NAT10, PSMB1, AARS1, EIF3H, RHOT1, SCP2, RPS11, GPRC5A, SSBP1, ALYREF, DYNC1I2, ATP5PF, DUSP23, ERAP1, GSTK1, RAB6A, SCFD2, IRF9,
AUP1, EEF1A1, URGCP, EXOC6, IGF2BP3, RPL13, SRSF9, PSMC6, H2BC12L, RTN3, VPS45, SMC3, SARS1, BLOC1S2, TRAP1, CASK, CBX3, SPTAN1, RBX1, AP2A2, SLC16A1, EMG1, ASPSCR1, MED20, ACOT13,
PRMT1, SNX3, TTC39B, ARF3, FARSB, MED8, DUSP3, ST13, MACF1, NDUFA13, DHX30, VDAC2, HTT, RAP2B, TUBA1B, ARL2, HOOK1, GTF3C4, OSBPL8, FANCI, GAR1, MAPK1, DHCR7, ARAP1, M6PR,
PYGB, SCRIB, USP7, PGM2, ARHGAP1, SHMT2, CERS1, DAB2, CLTCL1, FLNA, CYB5B, CCT4, CSNK2A1, VPS52, CLCC1, STIP1, ECSIT, EXOC1, VPS29, MDH2, KHDRBS1, ITGA6, EIF2S3, HYOU1, KLC1,
CLCN7, ACOT8, DDX6, MED15, ARHGAP18, ARHGAP17, KRT2, ACTB, SFT2D2, IPO5, VPS33A, PITPNA, TUBB2B, ATR, BLOC1S4, GTF3C5, FIG4, ZW10, HLA-H, PDIA4, FNBP1L, FGD4, PDCD10, SYNGR1, TSC1,
VPS25, SH3BP1, TMEM33, AGPS, PKM, PIGS, SNX4, TBC1D17, RPL27, FKBP1A, EPCAM, EXOC5, ARHGAP8, ILK, SFT2D3, ATP5F1C, EXOC2, NCAPG, AKAP8L, STAG1, RAB8A, CHMP6, STIM1, CDC42SE2, BROX,
STX16, RPL35, RPS7, PPP2R5C, MTHFD1, SPECC1L, CAPRIN1, SNX13, RUFY1, ESYT2, UBXN1, RABL2A, PI4KA, UFL1, RAB5A, RPL3, SPTLC2, PLEKHH1, MED14, DOCK5, PTK2, FSCN1, EZR, PIK3R1, HDAC1,
TUBA1C, OLA1, HAUS3, RALY, CAND1, HIP1R, PARP1, LETM1, APPL2, NOMO3, AP3B1, SLC30A9, SCCPDH, STXBP3, DYNC1LI1, STUB1, GSN, COMMD3, NRAS, HSPA1B, SEC23A, CSNK1A1, SF3A3, CYB5R3, SLC25A22,
USP9X, POLR1C, ANXA5, CPNE3, MED29, RABL3, SHB, P4HB, EIF2B5, UQCRC2, DIDO1, SSRP1, YWHAB, YWHAE, PABPC1, RAB23, IGF2R, GNAI3, SCO2, VPS37B, SEPTIN11, ATIC, SSR4, ATP5PB, TP53BP2,
TARS1, PSMD3, SNAP29, MBD3, CNDP2, RPL8, XPO4, PTPN1, EIF2B2, CDC42BPG, CLIC1, HSPG2, RUVBL1, KRTCAP2, AIDA, BAIAP2, STX5, KIF20B, CTSA, AP2M1, SIGMAR1, ALDOC, FKBP8, PITPNB, HACD3,
GOLPH3, ANXA7, ERLIN1, EIF3K, RPN1, PHLDB1, VCP, COX4I1, TOMM22, GMPS, SNF8, AHNAK, MYH10, CHCHD3, IMMT, VPS28, PUF60, TSPAN8, RAB3GAP2, RPL15, ANP32A, XRCC1, GTF3C6, MED24, RPL29,
QARS, RAE1, CLN5, PTGES2, KRT31, DCTN3, ERBB3, MYO7B, HAUS1, FIS1, VAMP2, NIPSNAP2, SEPTIN9, MAIP1, PPP2R2A, TTC9C, CADPS2, ACTBL2, NARS1, BNIP1, CHD3, VTI1A, GNB1, ARHGAP35, MYL12B,
PSMD13, TFAM, REPS1, SSR1, IPO4, EPB41L5, TBCD, JAK1, ELOC, IQGAP3, KRT77, AFG3L2, SEPTIN7, ACAD9, EIF4H, STAMBPL1, PAFAH1B2, ZYX, GRTP1, COPG2, MYH14, ARF4, TMEM109, PLEKHA1, GLUD1,
MED23, SEC61B, HGS, OTUB1, RARS1, MICOS13, HNRNPF, CCND1, SNRPF, PDS5B, PDIA3, DYNC1H1, CLNS1A, TCP1, YME1L1, RAB9A, DIAPH1, LRP10, TRRAP, RAB2A, KIFC1, PRMT5, NDUFA2, SDHA, CTNNB1,
ARL8A, HOOK2, TGFBRAP1, EPN1, DSP, RPL10A, CAD, ARL15, TPX2, GNAS, RBM12, DNAJA2, ACTN1, RSF1, POLDIP2, GIGYF1, TNK1, PSEN1, NDUFAF3, PPP2R2D, CDK5, ATP5MF, VAC14, RALB, UGDH,
CEPT1, GNB3, RPL17, HSPB1, LDHA, DDX47, MSN, INPP4B, GBA1, FASN, AKT1S1, COXFA4, PMF1, RPS24, FLOT1, H2BC11, VAMP3, PSMC5, RAD23A, BCAP31, CDK19, DOP1B, CPS1, STT3A, MED12,
ELAVL1, PLEKHA2, PKP1, PPP4R3A, FANCD2, CLPX, GART, PSMB3, SEC31A, PTPN9, STAM, KRAS, RHEB, PPP2CA, TRAFD1, ANXA2, CDIPT, RTN4, MAT2A, VPS18, HIP1, MAPK8, TECR, RASL11A, HADHA,
NUDT4, PTOV1, HSPA6, SPTBN1, MAP1S, ATP6V1E1, CHMP1B, CFL1, ACTC1, KRT18, DNAJB12, AIMP2, PLEK2, RPS10, IPCEF1, S100A11, IQGAP2, FAR1, RAPGEF4, MTHFD2, LMO7, GOLGA2, ACO2, DARS1, NDUFV2,
RPL14, TMEM205, EEF2, HSD17B12, RSU1, ATP5F1A, PCBP1, RPS6, AFDN, CPLX1, DYNC1LI2, HSPA4L, CPSF7, PDCD5, ARAF, ASAH1, RHOT2, SIN3A, RAI14, PRKCB, ABR, GDPD1, MTOR, CYP51A1, NEDD1,
EIF2S1, GCN1, XPO1, MRTO4, UCK2, MTA2, NDUFS7, MAGED1, RAB4A, CLTC, GNAI2, EEF1B2, WDFY3, COX17, RABL6, HEBP2, LCP1, HSPA8, GPAT4, SEL1L, UBE2C, AP1S1, PSMC2, KRT5, RPS23,
NUP210, SLC25A18, LAMTOR3, UBL4A, GALE, ATP2B4, PPP2CB, VTA1, KRT10, RAN, EPS8L2, SSR3, SH3GL2, PSMA7, MED4, MCM3, STARD10, ROCK1, AP1B1, NAGLU, SEC24C, PDZD8, HNRNPDL, NLRX1, FGD3,
EXOC8, TPM3, SNX27, STX17, ATP5MK, VPS51, SDF4, NAPA, CCT2, SUMO2, GNAI1, COG5, LGALS4, S100A16, PLEKHA7, ARPC3, STX1A, TM9SF4, RPS6KA3, SET, EIF3F, ARL8B, ATG7, HSPD1, EIF3B,
SNRNP70, EPHA2, HSP90B1, PA2G4, HLA-A, HSDL2, CCDC124, ACSL5, DCPH1, PDAP1, FLII, TRAPPC4, APEX1, SNX1, MAPK13, GLYR1, MYH9, HSPA5, USH1C, SLC25A10, APMAP, WDR1, SF3B1, NKIRAS2, TTC1,
NDUFA5, PGK1, ATXN2L, SPAG5, SUCLA2, WASHC2A, PPP1R7, CLN6, ACAP2, CLTA, NPM1, SNU13, MRPL13, ARFRP1, MPP1, SART1, ERLIN2, RAB19, CALR, RPS4X, GARS1, TGM2, ATM, RPS2, ALG1,
ATP5F1D, MDN1, SLC3A2, PSMD6, APOBEC3C, PKN2, BLOC1S5, ATP1A1, STX7, RPL23, TUBB4B, FN1, TAP1, RPLP2, IRAK1, BIN1, TRIM28, PTP4A1, LRRC59, CUL3, YES1, ERGIC3, RHOA, GIGYF2, PTGES3,
SLC25A3, ZWILCH, SRP72, EEF1G, GOSR2, HMGB2, DNAJC11, ACSL3, STT3B, ERGIC2, PLS1, SMAD4, SCYL1, PDCD6IP, GOPC, ATP5PD, CREB3, VPS39, WDFY1, SF1, TBC1D1, ADRB2, CYTH3, RPS28, DHX15,
WRNIP1, RPL22, AP1M2, VPS4A, NEK9, ACACA, ADD1, NSDHL, TUBB3, ATP6V0C, PTPN6, NDUFS3, MTX1, ARL6IP1, ANAPC7, SLC2A1, PDLIM5, RPS16, OSBPL11, RALA, SLC7A5, TMED1, TUBB6, UBE2L3, SNRPA,
DNAJB11, ERGIC1, TMED9, XRCC5, CDK11A, EIF2B1, MRPS34, GANAB, RDH13, FERMT3, RPL23A, EIF5, STX4, CNPY3, HAX1, MED25, VHL, PRKAA1, SNX17, MX1, DGKQ, ECPAS, CAPZA1, PELP1, CYFIP1,
SEPTIN8, ALDOA, ATP6V0D1, SGK3, CSTF1, RAB33B, LRPPRC, MYO18A, YTHDF2, CTNND1, UQCRC1, RAD23B, ASNS, NUCLEOLIN, LRBA, RPS6KA4, CPSF6, HNRNPM, HNF4A, FMO1, MCM5, SCAMP1, CSNK1D, UNC93B1, WLS,
CELF2, MOSPD2, DDX20, SEPTIN2, DNM2, ANXA3, PCBP2, NTPCR, TMOD2, VAT1, RHOF, STAT6, ETHE1, IRS4, XPO7, EIF2D, PPM1B, CCT6A, MVP, PRKAG1, C1QBP, LARS1, SNX14, LLGL2, ANP32B,
PLEKHF2, VASP, ARF5, COPZ1, RACK1, LYN, PPP6R3, DYNLRB1, PLEKHA5, SRSF1, YWHAH, KPNA2, ERP44, EIF2B3, C3, ATP6V1H, OSBP, SRSF2, DNAJB1, ACADVL, TMED10, RPL7, NUP205, ITPK1, TMED2,
CCT7, CDC42BPB, DHX9, RAB43, CYTH2, EIF4A1, KLC2, RAB10, G6PD, PLIN3, NUMA1, PDHB, NAA15, SCFD1, KRT1, TARS2, ACTN4, TAOK3, FDFT1, ANXA4, DGKK, KRT19, DRG1, ATP6V1A, CCT3,
RIF1, MDM2, CDK2, RBBP4, PRKDC, ATP6V1C1, CACYBP, CKAP5, MAPK7, PFN1, RMND1, BAZ1B, CDC73, LEMD3, SASH3, SF3B3, DTD1, ENO1, BSG, RNH1, RPL31, COG3, STK38, ITGA5, LMAN1,
DTYMK, PRDX6, MRPS6, KDELR2, NAP1L1, SLC25A13, SNAPIN, SNX6, ACTR3, MLF2, MED13L, AP1G1, ACBD5, SMC1A, SNX9, IKBKE, TSG101, PCNA, RB1, EPHX1, PSMD2, TUBB1, LSG1, RIC8A, WASL,
NCLN, DAGLB, RPLP0, ATG3, SRSF3, HNRNPH1, OPA1, CDK1, STAT3, SND1, ARL5A, ABHD12, ELMO3, EXOC4, VPS36, ZWINT, RAB11A, AP3S1, MAPKAPK2, STXBP5, GOLPH3L, SCARB2, ZC3H15, IST1, GAA,
TAOK1, QKI, HNRNPK, COPB2, RPL36, U2AF1, GALC, NF2, DNM1L, SKP1, DLD, ABCF1, VPS33B, BZW1, TBC1D9B, PGRMC2, GOLIM4, CNOT1, SNRPB, SRPRB, TMEM161A, KYNU, TIMM23, RPL27A, PSMA2,
RAC1, ASPH, CIB1, H2AZ2, CDK4, BMP2K, CHMP2A, LANCL1, VAPA, PGAM1, EXOC7, BAX, HLA-B, VPS35, STON2, RAB5C, PLEC, ATP6V1G1, DSTN, TKT, CTSD, GNA11, EMD, ACOT11, ZNG1F,
SLC25A11, AP2A1, RPS6KA1, PIK3R4, RAB35, SDF2L1, ABAT, POTEE, IDH2, SLC25A19, EPS8L3, KARS1, SPTLC1, STAT2, EIF2B4, UBE2M, BET1, ATP4A, ATP6V1C2, RPS27, NIBAN2, PICALM, RPL28, RAP1B, CALM1,
RAB11B, SNX15, YBX3, MON2, ACAA1, PSMA5, NUP50, MAPK3, EPS15, SAR1A, RPN2, GTPBP1, JUP, ATP6V1D, RANBP9, ATP5PO, LBR, HDHD5, UBE2N, XPOT, PGRMC1, VIM, PPP1CA, TUBB, ARFGEF1,
CNOT9, TRAPPC5, TAGLN2, MAP4, PUS1, GNAQ, SNAP23, PIKFYVE, CSE1L, RAP2C, GAPDH, RANBP1, ATP1B3, LPCAT1, NIF3L1, PDIA6, MAPRE1, VPS16, NUP93, GAPVD1, TELO2, POLR2H, ATG5, IDI1, HCFC1,
RPA1, TJP1, ZFYVE1, RPLP1, ATXN10, VSNL1, MRPS23, SUB1, PRAF2, SLC25A12, TIMM9, TEC, CENPV, LYPLAL1, DYNLL1, B3GAT3, GSTO1, CHD4, STXBP2, TUBA1A, PPP6C, PRKAB1, PPP5C, DHX29, PRDX3,
GTPBP4, CUX1, CCT5, DDX3X, ADAM10, CHP1, PYCR2, EIF4G3, NME2, PRPS2, HSD17B4, IARS1, ALDH1B1, PIN1, BLOC1S1, CNN2, SCAMP2, SWAP70, RFC3, PHLDA3, RPA3, MYO6, NEU1, STAT5B, YWHAZ,
HSPBP1, LGR5, SRP54, CLIC2, VAMP8, IMPDH2, CAB39, AKR1C1, DHRS7B, MED9, TPD52L2, GID8, PRDX2, RTCB, ANXA1, RAB17, RIMS1, HUWE1, USP15, TIMM44, AGK, SLC39A7, TUBB4A, MED17, ANXA11,
NSF, DDOST, SMCHD1, TUBB2A, VAPB, RCC1, FAR2, TM9SF2, IPO7, TJP2, FAM162A, EXOC3, MED26, HNRNPH2, ATP2A2, EPB41, RPS25, SLC25A33, BLOC1S6, PFKL, CDH1, ATAD3A, IPO8, RAB5B, STAT1,
SV2A, FUS, RPS14, PPP1R9B, CDC42EP1, SPC25, CPT1A, HNRNPD, GPI, MED13, PHLDA2, RAP1GDS1, KLC4, RUVBL2, RAB13, SYNE1, HMGA1, GOLGA7, LDHB, PPT1, PDCD6, RPL5, PIK3C2B, PITPNM1, HADHB,
KIF1A, ILF3, CSNK2A2, PCYOX1, DCTN2, NPEPPS, H1-5, MTA1, WASHC5, ANXA6, MAD2L1, ANXA9, HECTD1, HM13, NEK6, RAB1A, AIFM1, TUFM, NOP58, RPL4, FOXK1, SLC25A21, PLA2G4A, PCK2, MARS1,
FERMT1, SEC23B, RDH11, TTLL12, PRKAR2A, CHMP5, STX3, ETFA, EPHB2, GRB2, GATAD2A, CLPB, FOXK2, VCL, SLC25A24, DST, NDUFAF4, NECAP2, SNRPD3, RPL13A, KIF4A, AP2B1, CDC42, RPSA, CLTB,
KIF11, GOT1, FAM186B, PRXL2A, STK39, ARF6, MOGS, RPL18, SEPTIN14, ULK3, FLNB, RPS26, TNPO3, DOCK6, TRIM25, ACLY, MARK2, OSGEP, CAP1, RAB18, SHD, RPS19, MMS19, RPL21, SRP9,
PELO, ZFPL1, RAB1B, BAG2, NCSTN, RACGAP1, GNPAT, MAPK8IP3, TIMM50, ADRM1, TRAPPC3, CPNE1, RABEP1, ARAP3, SNX5, WASF2, TCOF1, EHD4, NACA, SUCLG2, TNS2, TUBA3C, LGALS1, WASHC4, YWHAG,
FNTA, SLC25A1, GRIPAP1, RCC2, CPT2

Gene set: SEC22B
SEC22 vesicle trafficking protein homolog B (S. cerevisiae) (gene/pseudogene). The protein encoded by this gene is a member of the SEC22 family of vesicle trafficking proteins. It seems to complex with SNARE and it is thought to play a role in the ER-Golgi protein trafficking. This protein has strong similarity to Mus musculus and Cricetulus griseus proteins.[provided by RefSeq, Sep 2009] (NCBI Entrez Gene Database, 9554)
Link: http://www.ncbi.nlm.nih.gov/gene/9554
